SIN3B
Homo sapiens, miEAA, miRTarBase mature

microRNAs (16):
hsa-miR-92a-3p hsa-miR-4755-3p hsa-miR-6727-3p hsa-miR-5589-3p hsa-miR-4722-3p hsa-miR-335-5p hsa-miR-1271-5p hsa-miR-5006-5p hsa-miR-182-5p hsa-miR-3191-3p hsa-miR-4501 hsa-miR-7113-5p hsa-miR-4763-5p hsa-miR-186-5p hsa-miR-96-5p hsa-miR-183-5p
